Organism: Schizosaccharomyces pombe
Source: Gene Ontology annotations
Aspect: molecular function
Evidence codes: EXP inferred from experiment; IBA biological aspect of ancestor; IDA direct assay

Genes annotated directly (2):
- hus5 (small ubiquitin-like modifier-conjugating enzyme Hus5): enables, EXP (has input rad52; part of protein sumoylation) PMID:11600706; EXP (has input hus5; part of protein sumoylation) PMID:15359282; EXP (has input pli1) PMID:21444718; EXP (has input nse2) PMID:21444718; 2 more
- uba2: enables, EXP (has input rad52; part of protein sumoylation) PMID:11600706

GO term: SUMO conjugating enzyme activity
Isoenergetic transfer of SUMO from one protein to another via the reaction X-SUMO + Y = Y-SUMO + X, where both the X-SUMO and Y-SUMO linkages are thioester bonds between the C-terminal amino acid of SUMO and a sulfhydryl side group of a cysteine residue.
Identifier: GO:0061656
Parent terms: is a SUMO transferase activity; is a ubiquitin-like protein conjugating enzyme activity
